# ferrous iron transmembrane transporter activity

Organism: Sus scrofa
Source: Gene Ontology annotations
Aspect: molecular function
Evidence codes: IBA biological aspect of ancestor; IEA electronic annotation

Enables the transfer of ferrous iron (Fe(II) or Fe2+) ions from one side of a membrane to the other.

Genes annotated directly (5):
- A0A8W4FMP0: enables, IBA
- MMGT1 (membrane magnesium transporter 1): enables, IEA
- SLC25A28 (solute carrier family 25 member 28): enables, IBA
- SLC25A37 (solute carrier family 25 member 37): enables, IBA
- SLC40A1 (solute carrier family 40 member 1): enables, IEA

Identifier: GO:0015093
Parent terms: is a iron ion transmembrane transporter activity
